# replication fork protection complex

Organism: Drosophila melanogaster
Source: Gene Ontology annotations
Aspect: cellular component
Evidence codes: IBA biological aspect of ancestor

A heterotrimeric replication-pausing complex conserved in eukaryotes and associated with the replication fork; the complex stabilizes stalled replication forks and is thought to be involved in coordinating leading- and lagging-strand synthesis and in replication checkpoint signaling. Required for maximal fork speed both in vivo and in vitro.

Genes annotated directly (3):
- timeout (timeout): part of, IBA
- tim (timeless): part of, IBA
- CG10336 (uncharacterized protein): part of, IBA

Identifier: GO:0031298
Synonyms: fork pausing complex; FPC
Parent terms: is a nuclear protein-containing complex; part of nuclear replication fork
